Organism: Homo sapiens
Source: miEAA, miRPathDB GO Biological process mature

microRNAs (8):
hsa-miR-130a-3p, hsa-miR-181a-5p, hsa-miR-200c-3p, hsa-miR-204-5p, hsa-miR-211-5p, hsa-miR-32-5p, hsa-miR-363-3p, hsa-miR-92b-3p

microRNA set: mitral valve morphogenesis
